Organism: Drosophila melanogaster
Source: Gene Ontology annotations
Aspect: biological process
Evidence codes: IGI genetic interaction; IMP mutant phenotype

Genes annotated directly (4):
- Ggamma30A (G protein gamma subunit 30A): involved in, IMP PMID:20357107
- PRL-1 (PRL-1 phosphatase): involved in, IGI with uex PMID:31404830
- Galphaq (G protein alpha subunit q): involved in, IMP PMID:20357107
- uex (unextended): involved in, IGI with PRL-1 PMID:31404830

GO term: cellular response to carbon dioxide
Any process that results in a change in state or activity of a cell (in terms of movement, secretion, enzyme production, gene expression, etc.) as a result of a carbon dioxide (CO2) stimulus.
Identifier: GO:0071244
Parent terms: is a response to carbon dioxide; is a cellular response to oxygen-containing compound
